# congenital lactase deficiency

Organism: Caenorhabditis elegans
Source: Alliance of Genome Resources disease annotations
Evidence codes: IEA electronic annotation

A carbohydrate metabolic disorder characterized by watery diarrhea in infants fed with breast milk or other lactose-containing formulas that has material basis in homozygous or compound heterozygous mutation in LCT on chromosome 2q21.3.

Associated genes (1):
- klo-2 (Glycoside hydrolase family 1 protein): implicated via orthology, IEA based on LCT (Hsa)

Identifier: DOID:0111646
Synonyms: CLD; congenital alactasia; congenital alactasia syndrome; congenital lactose intolerance; congenital lactose malabsorption; disaccharide Intolerance II
Parent terms: is a autosomal recessive disease; is a physical disorder; is a carbohydrate metabolic disorder
